microRNA set: mir-1287
Organism: Homo sapiens
Source: miEAA, miRBase Family precursor

microRNAs (1):
- hsa-mir-1287
